Cytotoxic T cell, Oral cavity, Oral Squamous Cell Carcinoma
Homo sapiens, CellMarker 2.0

Cell Ontology: CL:0000910
Papers: Single-Cell Profiling Reveals Heterogeneity of Primary and Lymph Node Metastatic Tumors and Immune Cell Populations and Discovers Important Prognostic Significance of CCDC51 in Oral Squamous Cell Carcinoma. Frontiers in immunology 2022 (PMID 35401551)
Tissue: Oral cavity
Condition: Oral Squamous Cell Carcinoma

Marker genes (3):
- GZMA (granzyme A): experiment (PMID 35401551)
- GZMK (granzyme K): experiment (PMID 35401551)
- CD8A (CD8 subunit alpha): experiment (PMID 35401551)
